# NFE2 (nuclear factor, erythroid 2)

Organism: Homo sapiens
Source: ChEA3 tissue library, endocrine glands
Content: genes co-expressed with the factor in samples of this tissue

Co-expressed genes (300):
GRAP2, RP11-55K22.2, IPO8P1, ACTBP1, GATA1, PTGES3P3, HIGD1AP16, HNRNPA1P41, CR1L, RHAG, LINC03040, ACTG1P21, FRG1FP, RPL12P30, COPS8P2, CCRL2, SERPINI1, FTLP15, CTD-2313D3.1, CIBAR1P1, GYPB, RP11-42O15.2, RP11-428F18.2, TRIM10, MEIKIN,
RP11-76H14.2, TSPO2, SEMG2, MTCYBP22, CT45A6, CD46P1, RP11-47F1.1, TRBV5-1, BTNL2, RP11-363H12.1, ARG1, EPB42, RP11-700F16.2, GS1-542M4.3, ELOBP1, CA8, PDCL2, RAD17P1, AC136612.1, CLIC4P1, VN1R48P, CTC-756D1.1, ABCC13, SDCBPP3, GPHA2,
SLC25A38P1, SPTA1, BPGM, EEF1A1P27, DMRTB1, RP11-347H15.5, AC004019.10, SMIM45, NOL4, SLC17A4, H3C4, SMIM5, AC005086.1, RP11-147K6.1, RPLP0P7, PHOSPHO1, CRIP3, GSKIP, H1-12P, RP11-350E12.5, TMCC2, ICAM4, EFCAB8, RP11-402J6.3, RP11-791G16.2,
HBM, PAX4, MFSD2B, RP1-102E24.1, GYPA, AC019129.1, ESX1, CCDC174, RP11-64D22.1, GPR22, SLC22A4, HMBS, LYL1, DPM2, RPL7P24, TMCO5B, ABCG2, RP11-270C12.3, UBBP5, TCP11L2, NLRP7, KLHL34, CISD2, RP11-134E15.2, FTH1P20,
DYDC2, RP11-1018J11.1, CT47A12, PIM1, AL031664.1, SMIM1, IBA57, GIP, IQCF1, RSPH9, RP1-99E18.2, ZCWPW1, AIRE, AHSP, ERICH3, ZNF746, H2AZP3, NDUFB4P11, ELAVL3, HOXB5, ERMAP, NPM1P39, NKPD1, ASAH2, DPCD,
ST6GALNAC1, PPIAP31, MPP1, OR8B5P, AC074121.4, VWCE, USP15, CYP1A2, RPL30P4, RPS3AP25, NPM1P25, SIRT7, RP11-82H13.2, VCF2, HOXB13, CCNYL2, GYPE, ZNF23, ANKRD55, RP11-364B6.2, FECH, FAM182B, AC007040.11, RP11-218E15.1, MLLT3,
ACSL6, RNF19A, ZNF560, RP3-507I15.1, CAGE1, SLC8A2, ERICH1, GPR146, RPL13AP25, H2BC19P, ZNF732, HIGD1A, HBQ1, DYNC1LI1, RP11-254A17.1, MAP2K3, ACHE, SACK1E, NPFF, GABARAPL2, CTD-3092A11.1, LST1, SEPSECS, SULT1C5P, SOX6,
TUBBP6, TMIE, TNRC18P3, ARL4AP1, NPRL3, RP11-548H18.2, AC092155.1, MOB1B, TCEAL6, CNGB1, SDE2, AL513412.1, TBCC, TMEM200B, SLC4A1, GAB1, TRAPPC6B, USP6, MOSPD1, CCNDBP1, FAM162B, HERC2P9, ZMYM6, RPLP1P6, BMP2K,
ZNRD2, ANKRD9, OR4A14P, DCUN1D1, RP11-571F15.2, WDR46, PDCD10, AC074141.3, TTBK1, RP13-492C18.2, NMUR1, RP3-468K18.7, CCDC66, NKD2, TESPA1, ZNF517, INTS6L, OSBP2, RPL31P11, CHURC1, ZNF80, CASP10, METTL27, MIGA1, GID8,
YPEL3, CMAS, TERF2IP, ARL4A, CTC-340A15.1, XPO7, SORBS1, TRIM23, ELOA2, BCL2L1, RP11-697N18.3, CYP4X1, DCK, CCDC13, FBXO9, MED21, TMEM131L, DCAF12, PRORY, FGFR1OP2, SLC6A9, F2RL2, RAB3IL1, TAT, TUBB1,
MORN4, KRIT1, ATOSB, RP3-454G6.2, CYP4F62P, HECTD3, CNTD1, CEP250, PDCD2, SLC7A3, ASF1A, CNNM1, GRIN2B, RNF8, ACSBG1, PPP2R2C, ACTL11P, MARCHF2, KCNS3, PPIAL4G, ZNF534, CDX1, RP11-466F5.6, COL19A1, OTC,
SLC25A37, SVBP, RHCE, RTCB, PIM2, RBP7, CALB1, RP11-570G20.1, SHD, MAU2, PRR5-ARHGAP8, RAC1P2, CDH8, KSR2, FLACC1, NFIX, CEACAM22P, BLVRB, BHMT, BCCIP, HBG1, SKAP2, EDA2R, PSMD6, DPEP3
